# negative regulation of amino acid biosynthetic process

Organism: Homo sapiens
Source: Gene Ontology annotations
Aspect: biological process
Evidence codes: IDA direct assay

Any process that stops, prevents or reduces the frequency, rate or extent of an amino acid biosynthetic process.

Genes annotated directly (1):
- DAOA (D-amino acid oxidase activator): involved in, IDA PMID:21679769

Further genes annotated to more specific terms (3):
ATCAY, GLS, ATP2B4

Identifier: GO:2000283
Synonyms: negative regulation of amino acid anabolism; negative regulation of amino acid biosynthesis; negative regulation of amino acid formation; negative regulation of amino acid synthesis; negative regulation of cellular amino acid biosynthetic process
Parent terms: is a negative regulation of biosynthetic process; is a negative regulation of amino acid metabolic process; is a regulation of amino acid biosynthetic process
Regulates: negatively regulates amino acid biosynthetic process
Child terms with annotated genes: negative regulation of L-glutamine biosynthetic process (2); negative regulation of citrulline biosynthetic process (1)
